# primary pulmonary hypertension

Organism: Mus musculus
Source: miEAA, MNDR mature

microRNAs (1):
mmu-miR-23a-3p
